Organism: Xenopus tropicalis
Source: Gene Ontology annotations
Aspect: molecular function
Further genes annotated only to more specific terms: 341
Evidence codes: IBA biological aspect of ancestor

Genes annotated directly (2):
- mrap2 (melanocortin 2 receptor accessory protein 2): enables, IBA
- prrt1 (proline rich transmembrane protein 1): enables, IBA

GO term: signaling receptor regulator activity
Binds to and modulates the activity of a receptor.
Identifier: GO:0030545
Parent terms: is a molecular function regulator activity
Child terms with annotated genes: signaling receptor activator activity (330); signaling receptor inhibitor activity (9); neurotransmitter receptor regulator activity (4)
